# PD179465

Organism: Homo sapiens
Source: Probes & Drugs

Targets (4):
- OPRD1 (opioid receptor delta 1): cellular pActivity 5.25
- OPRK1 (opioid receptor kappa 1): cellular pActivity 5.76
- OPRL1 (opioid related nociceptin receptor 1): cellular pActivity 7.47
- OPRM1 (opioid receptor mu 1): cellular pActivity 6.23
